# muscle tissue morphogenesis (GO:0060415)

Organism: Homo sapiens
Source: miEAA, GO Annotations indirect mature

microRNAs (4):
- hsa-miR-744-5p
- hsa-miR-335-5p
- hsa-miR-484
- hsa-miR-1180-3p
